Organism: Caenorhabditis elegans
Source: WormBase phenotype annotations

Genes whose perturbation gives this phenotype (3):
- iglr-2 (Immunoglobulin domain and leucine-rich repeat-containing protein 2): (allele) WBPaper00049467
- ucp-4 (UnCoupling Protein (mitochondrial substrate carrier)): (allele) WBPaper00040122
- paqr-2 (Adiponectin receptor protein): (allele) WBPaper00049467

Phenotype: excess fatty acids
The concentration of fatty acids in the animal are greater than that observed for control animals.
Identifier: WBPhenotype:0002401
Parent terms: is a lipid composition variant
